CG18011 (uncharacterized protein)
Drosophila melanogaster, GTRD 18.06

Method: at least one ChIP-seq meta-cluster of the factor in the promoter, -1000 to +100 bp from the transcription start site

Bound genes (206):
alpha-Est10, amon, AnxB9, ArfGAP3, asRNA:CR43467, asRNA:CR44850, B52, bcd, ben, beta-Man, Boot, cana, CD98hc, CG10237, CG10418, CG10914, CG11722, CG11737, CG12237, CG13016, CG13018, CG13077, CG13390, CG13766, CG14100,
CG1416, CG14397, CG14762, CG14852, CG15025, CG15445, CG15517, CG15641, CG15642, CG1635, CG17065, CG17266, CG17294, CG17778, CG17896, CG18011, CG2201, CG3009, CG30411, CG31036, CG31457, CG32107, CG32262, CG32452, CG33169,
CG33170, CG34293, CG34447, CG3808, CG41099, CG42238, CG42445, CG42613, CG42674, CG43172, CG43200, CG43886, CG4476, CG4586, CG46298, CG46305, CG4678, CG5639, CG5646, CG6073, CG6294, CG6299, CG6966, CG6983, CG7737,
CG8079, CG8087, CG8173, CG8204, CG8249, CG9004, CG9175, CG9205, CG9674, CG9886, cmet, Cortactin, Cpr, CR43142, CREG, CSN7, csw, cutlet, CycD, CYLD, Cyt-c-p, Den1, Dpm3, Dys, ec,
ed, eEF1gamma, eIF4E1, EndoGI, FBgn0032361, FBgn0035707, FBgn0261014, Gasp, GatC, Gdap2, GILT1, Gld, Gmap, Gug, Hrb87F, Hsp27, HtrA2, Idh, Itgbn, jing, kdn, Kots, lncRNA:CR31044, lncRNA:CR43148, lncRNA:CR44895,
lncRNA:CR45039, lncRNA:CR45444, loco, lolal, Lrp4, LysB, Mapmodulin, mew, MICU1, mir-4981, mor, Mpc1, mri, mRpL11, mRpL23, mRpL41, mtgo, mTTF, mtTFB2, Myo10A, Nepl8, Nsf2, nudC, Nup58, Orc2,
PIG-B, PIG-H, PIG-Wa, pigs, Plc21C, Pngl, PolG2, Polr1E, Polr2C, Pp2A-29B, Prip, PRL-1, qkr54B, RabGGTa, raskol, RFeSP, RpL17, RpL24, RpS4, santa-maria, Sec61gamma, Septin4, Setd3, Shab, shtd,
sncRNA:157, SNF4Agamma, snoRNA:Me18S-A1806, snoRNA:Me28S-A982a, snoRNA:Me28S-G3255a, snoRNA:Or-aca5, snoRNA:Psi28S-1232, snoRNA:Psi28S-2949, snRNP-U1-70K, sowah, sp3, spn-D, Sptr, Ssadh, SsRbeta, step, Syt4, tej, Tes, Tm1, TRAM, trio, tun, U3-55K, Uhg4,
Ulp1, unc, Vha13, wake, yps, zpg
